GO term: suramin binding
Species: Rattus norvegicus
Database: Gene Ontology annotations
Description: Binding to suramin, a naphthalenesulfonic acid compound which is used in the treatment of diseases caused by trypanosomes and worms.
Identifier: GO:0043924
Synonyms: Germanin binding
Parent terms: is a anion binding; is a organic acid binding; is a sulfur compound binding
Aspect: molecular function
Evidence codes: IDA direct assay; IEA electronic annotation; ISO sequence orthology

Genes annotated directly (2):
- Ryr2 (ryanodine receptor 2): enables, IEA; ISO
- P2rx1 (purinergic receptor P2X 1): enables, IDA PMID:12237343
